# female gamete generation (GO:0007292)

Organism: Caenorhabditis elegans
Source: WormEnrichr library GO Biological Process AutoRIF Predicted zscore
Set type: genes predicted for the term from their co-expression with genes already linked to it

Genes (200):
unc-71, mlst-8, plk-3, hrde-1, F31F6.1, Y56A3A.16, npp-6, attf-3, K09D9.12, lin-36, bris-1, K05C4.4, deps-1, F26F2.7, B0511.12, K12D12.5, kin-4, F31F6.3, rme-2, F54E12.2, cin-4, wago-4, pipp-4P, Y65A5A.2, acs-13,
mrp-7, phka-1, reps-1, wago-1, Y53C12A.11, mip-1, cpg-1, uba-1, maco-1, ced-3, lat-1, npp-7, zyg-11, ptr-2, cbd-1, dgk-4, unc-40, R04D3.3, gla-3, egg-5, snf-6, C27F2.7, vab-1, cgh-1, dcaf-1,
hum-2, F13B12.6, ubxn-3, srgp-1, egg-3, M04F3.5, par-4, F54D11.3, F41H10.3, chin-1, rml-1, R119.1, parp-1, gfat-1, F45F2.10, ptc-1, C27D9.1, bath-40, M01B12.4, sumv-1, mrp-4, Y59A8B.21, F01G4.4, lotr-1, sqv-5,
gex-3, C06A1.4, puf-11, ZK809.5, dgtr-1, bath-19, F43D2.2, T24D1.3, cyp-31A2, F55A11.7, R10H10.7, cey-2, puf-5, nhl-2, egg-1, W04A8.6, hmp-2, oma-2, mut-7, par-3, ttc-17, hpo-40, Y48G1BL.5, mtm-6, msh-6,
glp-1, him-1, Y50D7A.8, vps-35, egg-4, acly-2, K11H3.4, Y73B3A.1, slmp-1, ints-2, pod-1, wdr-5.3, T19B4.5, duo-1, D1044.6, sqv-1, memi-2, dab-1, zyg-9, efa-6, cye-1, puf-3, memi-1, lin-41, dna-2,
egg-6, gfat-2, wee-1.3, inpp-4B, memi-3, npp-9, R10E4.11, dhhc-8, prg-1, cyld-1, rev-3, gln-5, Y41D4B.4, elli-1, tdc-1, catp-6, M01F1.8, mre-11, ztf-20, nefr-1, let-711, rin-1, pup-2, xnd-1, klp-19,
ikke-1, maph-1.2, clk-2, oops-1, efr-3, R06C7.2, rskn-1, gyg-2, ZK688.5, mex-5, wrn-1, let-99, mex-1, apc-17, vha-7, C50E3.5, F31F6.2, mip-2, pid-5, gsox-1, C10G11.6, Y57A10A.31, K11H3.8, kca-1, pqn-20,
npp-12, C32D5.10, cip-2A, egg-2, sel-5, F19B10.5, C01F1.6, puf-10, nos-1, sax-7, tbcd-1, rmh-1, cyp-31A5, cept-2, T01C3.3, gld-4, ima-2, chc-1, pygl-1, picc-1, Y43E12A.3, cpar-1, ocrl-1, perm-1, npp-14
